Organism: Homo sapiens
Source: DisGeNET, all sources
Class: Disease or Syndrome

Score 0.1 to 0.3 (84):
- PRRT2 (proline rich transmembrane protein 2)
- HPRT1 (hypoxanthine phosphoribosyltransferase 1)
- NKX2-1 (NK2 homeobox 1)
- FRRS1L (ferric chelate reductase 1 like)
- ATP1A3 (ATPase Na+/K+ transporting subunit alpha 3)
- KCNA1 (potassium voltage-gated channel subfamily A member 1)
- ST3GAL5 (ST3 beta-galactoside alpha-2,3-sialyltransferase 5)
- APTX (aprataxin)
- OPA3 (outer mitochondrial membrane lipid metabolism regulator OPA3)
- ADAR (adenosine deaminase RNA specific)
- ATM (ATM serine/threonine kinase)
- ATP1A2 (ATPase Na+/K+ transporting subunit alpha 2)
- CACNA1B (calcium voltage-gated channel subunit alpha1 B)
- CACNA1C (calcium voltage-gated channel subunit alpha1 C)
- DDC (dopa decarboxylase)
- DLAT (dihydrolipoamide S-acetyltransferase)
- ATN1 (atrophin 1)
- ERCC2 (ERCC excision repair 2, TFIIH core complex helicase subunit)
- ERCC6 (ERCC excision repair 6, chromatin remodeling factor)
- FTL (ferritin light chain)
- GCDH (glutaryl-CoA dehydrogenase)
- GCH1 (GTP cyclohydrolase 1)
- GNAO1 (G protein subunit alpha o1)
- GNAS (GNAS complex locus)
- HSD17B10 (hydroxysteroid 17-beta dehydrogenase 10)
- HSPD1 (heat shock protein family D (Hsp60) member 1)
- IREB2 (iron responsive element binding protein 2)
- KCNQ2 (potassium voltage-gated channel subfamily Q member 2)
- KCNQ3 (potassium voltage-gated channel subfamily Q member 3)
- MECP2 (methyl-CpG binding protein 2)
- MIPEP (mitochondrial intermediate peptidase)
- MT-ATP6 (mitochondrially encoded ATP synthase 6)
- MMUT (methylmalonyl-CoA mutase)
- NDUFA1 (NADH:ubiquinone oxidoreductase subunit A1)
- NDUFA9 (NADH:ubiquinone oxidoreductase subunit A9)
- NEUROD2 (neuronal differentiation 2)
- PDHA1 (pyruvate dehydrogenase E1 subunit alpha 1)
- PLP1 (proteolipid protein 1)
- POLG (DNA polymerase gamma, catalytic subunit)
- PTS (6-pyruvoyltetrahydropterin synthase)
- PURA (purine rich element binding protein A)
- QDPR (quinoid dihydropteridine reductase)
- SCN2A (sodium voltage-gated channel alpha subunit 2)
- SCN8A (sodium voltage-gated channel alpha subunit 8)
- SLC2A1 (solute carrier family 2 member 1)
- SPR (sepiapterin reductase)
- CDKL5 (cyclin dependent kinase like 5)
- STXBP1 (syntaxin binding protein 1)
- SUOX (sulfite oxidase)
- SYT1 (synaptotagmin 1)
- XPA (XPA, DNA damage recognition and repair factor)
- CASK (calcium/calmodulin dependent serine protein kinase)
- AP1S2 (adaptor related protein complex 1 subunit sigma 2)
- PIGQ (phosphatidylinositol glycan anchor biosynthesis class Q)
- XPR1 (xenotropic and polytropic retrovirus receptor 1)
- KMT2B (lysine methyltransferase 2B)
- TUBB4A (tubulin beta 4A class IVa)
- SLC30A9 (solute carrier family 30 member 9)
- PNKP (polynucleotide kinase 3'-phosphatase)
- SETX (senataxin)
- PIK3R5 (phosphoinositide-3-kinase regulatory subunit 5)
- PIGN (phosphatidylinositol glycan anchor biosynthesis class N)
- NUP62 (nucleoporin 62)
- PNKD (PNKD metallo-beta-lactamase domain containing)
- NDUFA13 (NADH:ubiquinone oxidoreductase subunit A13)
- PIGP (phosphatidylinositol glycan anchor biosynthesis class P)
- GTPBP2 (GTP binding protein 2)
- ELP2 (elongator acetyltransferase complex subunit 2)
- GJC2 (gap junction protein gamma 2)
- GUF1 (GTP binding elongation factor GUF1)
- IRF2BPL (interferon regulatory factor 2 binding protein like)
- MRPS34 (mitochondrial ribosomal protein S34)
- NDUFAF5 (NADH:ubiquinone oxidoreductase complex assembly factor 5)
- SLC25A22 (solute carrier family 25 member 22)
- PANK2 (pantothenate kinase 2)
- DCAF17 (DDB1 and CUL4 associated factor 17)
- CLPB (ClpB family mitochondrial disaggregase)
- TRIM8 (tripartite motif containing 8)
- PNPT1 (polyribonucleotide nucleotidyltransferase 1)
- MICOS13 (mitochondrial contact site and cristae organizing system subunit 13)
- NADK2 (NAD kinase 2, mitochondrial)
- SIK1 (salt inducible kinase 1)
- ARX (aristaless related homeobox)
- SLC25A42 (solute carrier family 25 member 42)

Score below 0.1, mostly text-mined (10):
CACNA1A TOR1A GLDC KCNA5 KCNA6 LRP2 PDE10A MCF2L ATP8A2 FSIP1

Disease: Choreoathetosis
UMLS: C0085583
